intraciliary transport particle
Gallus gallus, Gene Ontology annotations

A nonmembrane-bound oligomeric protein complex that participates in bidirectional transport of molecules (cargo) along axonemal microtubules.

Identifier: GO:0030990
Synonyms: intraflagellar transport complex; intraflagellar transport particle
Parent terms: is a protein-containing complex
Child terms with annotated genes: intraciliary transport particle A (17); intraciliary transport particle B (14)
Aspect: cellular component
Evidence codes: IBA biological aspect of ancestor; IEA electronic annotation

Genes annotated directly (1):
- IFT20 (intraflagellar transport 20): part of, IBA

Genes annotated directly: part of, IEA (5):
- IFT22 (intraflagellar transport 22)
- IFT80 (intraflagellar transport 80)
- IFT81 (intraflagellar transport 81)
- IFT88 (intraflagellar transport 88)
- WDR19 (WD repeat domain 19)

Further genes annotated to more specific terms (15):
- IFT140 (intraflagellar transport 140)
- IFT27 (intraflagellar transport 27)
- IFT43 (intraflagellar transport 43)
- IFT52 (intraflagellar transport 52)
- WDR35 (WD repeat domain 35)
- TRAF3IP1 (ubiquitin specific peptidase 40)
- IFT70A (intraflagellar transport 70A)
- IFT172 (intraflagellar transport 172)
- UBXN10 (UBX domain protein 10)
- IFT46 (intraflagellar transport 46)
- IFT57 (intraflagellar transport 57)
- IFT122 (intraflagellar transport 122)
- TTC21B (tetratricopeptide repeat domain 21B)
- IFT74 (intraflagellar transport 74)
- HSPB11 (heat shock protein family B (small) member 11)
